Compound: PD188604
Species: Homo sapiens
Database: Probes & Drugs

Targets (11):
- HDAC3 (histone deacetylase 3): biochemical pActivity 5.15; cellular pActivity 5.15
- HDAC8 (histone deacetylase 8): biochemical pActivity 5.15; cellular pActivity 5.15
- HDAC1 (histone deacetylase 1): biochemical pActivity 5.15; cellular pActivity 5.15
- HDAC2 (histone deacetylase 2): biochemical pActivity 5.15; cellular pActivity 5.15
- HDAC6 (histone deacetylase 6): biochemical pActivity 5.15; cellular pActivity 5.15
- HDAC9 (histone deacetylase 9): biochemical pActivity 5.15; cellular pActivity 5.15
- HDAC5 (histone deacetylase 5): biochemical pActivity 5.15; cellular pActivity 5.15
- HDAC10 (histone deacetylase 10): biochemical pActivity 5.15; cellular pActivity 5.15
- HDAC7 (histone deacetylase 7): biochemical pActivity 5.15; cellular pActivity 5.15
- HDAC11 (histone deacetylase 11): biochemical pActivity 5.15; cellular pActivity 5.15
- HDAC4 (histone deacetylase 4): biochemical pActivity 5.15; cellular pActivity 5.15
